Cell type: Stem Leydig cell, Testis
Species: Mus musculus
Database: CellMarker 2.0
Cell Ontology: CL:0009091
Papers: Dissecting mammalian spermatogenesis using spatial transcriptomics. Cell reports 2021 (PMID 34731600)
Tissue: Testis
Condition: normal

Marker genes (1):
- Nr2f2 (nuclear receptor subfamily 2, group F, member 2): experiment (PMID 34731600)
